GO term: succinate-CoA ligase activity
Species: Homo sapiens
Database: Gene Ontology annotations
Description: Catalysis of the reaction: succinate + CoA + nucleotide triphosphate = nucleotide diphosphate + phosphate + succinyl-CoA.
Identifier: GO:0004774
Parent terms: is a CoA-ligase activity
Child terms with annotated genes: succinate-CoA ligase (ADP-forming) activity (2); succinate-CoA ligase (GDP-forming) activity (2)
Aspect: molecular function
Evidence codes: IMP mutant phenotype

Genes annotated directly (1):
- SUCLG1 (succinate-CoA ligase GDP/ADP-forming subunit alpha): enables, IMP PMID:27484306

Further genes annotated to more specific terms (2):
SUCLA2, SUCLG2
